cartilage element
Danio rerio, ZFIN single-gene phenotypes, by affected structure or process

Skeletal element that is composed of cartilage tissue and may be permanent or transient.

Identifier: ZFA:0001501
Synonyms: cartilages
Parent terms: is a skeletal element
Child terms with annotated genes: postcranial axial cartilage (1); cranial cartilage (555); paired fin cartilage (25); chondroblast (4); chondrocyte (58)
Aspect: zebrafish anatomy
Further genes annotated only to more specific terms: 569

Genes whose perturbation gives this phenotype (14):
- ext2 (exostosin glycosyltransferase 2): (increased thickness) ext2<to273b/to273b> ZDB-PUB-080728-16; (decreased length) ext2<to273b/to273b> ZDB-PUB-080728-16
- nsd2 (nuclear receptor binding SET domain protein 2): (malformed) WT + MO1-nsd2 ZDB-PUB-101018-30
- hes4 (hes family bHLH transcription factor 4): (decreased size) her9<co66/co66> ZDB-PUB-221230-3
- csnk1a1 (casein kinase 1, alpha 1): (rough) csnk1a1<hi1002Tg/hi1002Tg> ZDB-PUB-040708-1; (decreased length) csnk1a1<hi1002Tg/hi1002Tg> ZDB-PUB-040708-1; (wrinkled) csnk1a1<hi1002Tg/hi1002Tg> ZDB-PUB-020521-9
- hdac1 (histone deacetylase 1): (morphology) hdac1<hi1618Tg/hi1618Tg> ZDB-PUB-020521-9
- cyp26b1 (cytochrome P450 family 26 subfamily B member 1): (malformed) cyp26b1<sa2/sa2> ZDB-PUB-100504-26
- srp68 (signal recognition particle 68): (morphology) srp68<hi4153Tg/hi4153Tg> ZDB-PUB-040708-1
- mbtps1 (membrane-bound transcription factor peptidase, site 1): (collagen type II trimer aggregated) mbtps1<tr6722/tr6722> (AB) ZDB-PUB-031119-11
- sec61a1a (SEC61 translocon subunit alpha 1a): (morphology) sec61a1a<hi1058Tg/hi1058Tg> ZDB-PUB-020521-9
- unm_tft11: (hypoplastic) unm_tft11<tft11/tft11> (AB) ZDB-PUB-110119-23
- plcb3 (phospholipase C, beta 3 (phosphatidylinositol-specific)): (mislocalised) plcb3<th210/th210> (AB) ZDB-PUB-070210-22; (mislocalised) AB + MO1-plcb3 + MO2-plcb3 ZDB-PUB-070210-22; (mislocalised) plcb3<th210/+> (AB) ZDB-PUB-070210-22; 3 more
- slc35d1a (solute carrier family 35 member D1a): (morphology) slc35d1a<hi3378Tg/hi3378Tg> ZDB-PUB-040708-1
- uxs1 (UDP-glucuronate decarboxylase 1): (morphology) uxs1<hi954Tg/hi954Tg> ZDB-PUB-040708-1; (morphology) uxs1<hi954Tg/hi954Tg> ZDB-PUB-020521-9
- slc35b2 (solute carrier family 35 member B2): (decreased length) slc35b2<to14mx/to14mx> ZDB-PUB-080728-16; (increased thickness) slc35b2<to14mx/to14mx> ZDB-PUB-080728-16
